PD231220
Homo sapiens, Probes & Drugs

Targets (6):
- AMPC: biochemical pActivity 6.15
- GALR3 (galanin receptor 3): cellular pActivity 6.24
- HTT (huntingtin): biochemical pActivity 5.95
- LMNA (lamin A/C): biochemical pActivity 6.25
- NR2F2 (nuclear receptor subfamily 2 group F member 2): cellular pActivity 5.64
- RORC (RAR related orphan receptor C): biochemical pActivity 5.82
